# LAMP5+ AARD+ Layer 1-6 GABAergic Neuron CL0000617

Organism: Homo sapiens
Source: Enrichr library Azimuth Cell Types 2021
Set type: marker genes of a cell type
Resource: https://azimuth.hubmapconsortium.org/

Genes (10):
PRELID2, LAMP5, KIT, PKP2, AARD, ROR2, PIP5K1B, EYA4, LRP1B, CDH13
